# positive regulation of single stranded viral RNA replication via double stranded DNA intermediate (GO:0045870)

Organism: Mus musculus
Source: miEAA, GO Annotations indirect mature

microRNAs (3):
- mmu-miR-425-5p
- mmu-miR-743a-3p
- mmu-miR-743b-3p
